Organism: Gallus gallus
Source: Gene Ontology annotations
Aspect: biological process
Evidence codes: IEA electronic annotation

Genes annotated directly: involved in, IEA (6):
CDA DPYD NT5C3A UPB1 UPP1 UPP2

GO term: CMP catabolic process
The chemical reactions and pathways resulting in the breakdown of CMP, cytidine monophosphate.
Identifier: GO:0006248
Synonyms: CMP breakdown; CMP catabolism; CMP degradation
Parent terms: is a pyrimidine ribonucleoside monophosphate catabolic process; is a pyrimidine ribonucleotide catabolic process; is a CMP metabolic process
